microRNA set: isovaleryl-CoA dehydrogenase activity (GO:0008470)
Species: Homo sapiens
Database: miEAA, GO Annotations indirect mature

microRNAs (38):
hsa-miR-937-5p, hsa-miR-503-5p, hsa-miR-5089-5p, hsa-miR-619-5p, hsa-miR-378a-5p, hsa-miR-4680-5p, hsa-miR-3147, hsa-miR-769-3p, hsa-miR-4438, hsa-miR-6747-3p, hsa-miR-6504-3p, hsa-miR-4425, hsa-miR-6760-3p, hsa-miR-7158-3p, hsa-miR-450b-3p, hsa-miR-484, hsa-miR-6728-5p, hsa-miR-6787-3p, hsa-miR-6513-5p, hsa-miR-6821-3p, hsa-miR-6131, hsa-let-7a-5p, hsa-miR-764, hsa-miR-4755-3p, hsa-miR-6790-3p,
hsa-miR-1208, hsa-miR-7151-3p, hsa-miR-640, hsa-miR-5702, hsa-let-7e-5p, hsa-miR-3934-5p, hsa-miR-125a-3p, hsa-miR-124-3p, hsa-miR-3663-5p, hsa-miR-4635, hsa-miR-6889-3p, hsa-miR-203b-3p, hsa-miR-1228-3p
